Nfia (nuclear factor I/A)
Mus musculus, TransmiR v3, ChIP-seq

Level 1: binding at a predicted promoter (45):
- mmu-mir-6921
- mmu-mir-7a-2
- mmu-mir-101c
- mmu-mir-21a
- mmu-mir-380
- mmu-mir-21c
- mmu-mir-204
- mmu-mir-329
- mmu-mir-7055
- mmu-mir-6922
- mmu-mir-1930
- mmu-mir-6910
- mmu-mir-6370
- mmu-mir-323
- mmu-mir-6402
- mmu-mir-543
- mmu-mir-184
- mmu-mir-139
- mmu-mir-99a
- mmu-mir-679
- mmu-mir-7225
- mmu-mir-1193
- mmu-mir-6982
- mmu-mir-1197
- mmu-mir-1190
- mmu-mir-666
- mmu-mir-7237
- mmu-mir-1903
- mmu-mir-494
- mmu-mir-1956
- mmu-mir-7220
- mmu-let-7c-1
- mmu-mir-3065
- mmu-mir-299b
- mmu-mir-758
- mmu-mir-7020
- mmu-mir-135b
- mmu-mir-3104
- mmu-mir-7664
- mmu-mir-6963
- mmu-mir-1192
- mmu-mir-1936
- mmu-mir-5133
- mmu-mir-6236
- mmu-let-7g

Level 2: binding at a promoter supported by high-throughput data (28):
mmu-let-7b, mmu-let-7c-2, mmu-let-7e, mmu-mir-106b, mmu-mir-125a, mmu-mir-1291, mmu-mir-1843b, mmu-mir-1895, mmu-mir-210, mmu-mir-218-1, mmu-mir-25, mmu-mir-322, mmu-mir-350, mmu-mir-351, mmu-mir-450a-1, mmu-mir-450a-2, mmu-mir-450b, mmu-mir-503, mmu-mir-542, mmu-mir-5619, mmu-mir-6359, mmu-mir-6903, mmu-mir-6931, mmu-mir-6951, mmu-mir-7043,
mmu-mir-7672, mmu-mir-93, mmu-mir-99b
